GO0016581 nurd complex
Homo sapiens, miEAA, miRWalk GO mature

microRNAs (69):
- hsa-miR-17-5p
- hsa-miR-30a-5p
- hsa-miR-324-3p
- hsa-miR-337-3p
- hsa-miR-125b-2-3p
- hsa-miR-877-3p
- hsa-miR-375-3p
- hsa-miR-671-5p
- hsa-miR-760
- hsa-miR-16-5p
- hsa-miR-92a-3p
- hsa-miR-22-3p
- hsa-miR-324-5p
- hsa-miR-186-5p
- hsa-miR-106b-3p
- hsa-miR-30b-5p
- hsa-miR-98-5p
- hsa-miR-1296-5p
- hsa-miR-331-3p
- hsa-miR-423-5p
- hsa-miR-1-3p
- hsa-miR-365a-3p
- hsa-let-7a-5p
- hsa-let-7b-5p
- hsa-miR-215-5p
- hsa-miR-15a-5p
- hsa-miR-193b-3p
- hsa-miR-320a-3p
- hsa-miR-24-3p
- hsa-miR-192-5p
- hsa-miR-26b-5p
- hsa-miR-183-5p
- hsa-miR-146a-5p
- hsa-let-7e-5p
- hsa-miR-34a-5p
- hsa-miR-421
- hsa-miR-21-5p
- hsa-miR-92b-3p
- hsa-miR-449a
- hsa-miR-1226-3p
- hsa-miR-423-3p
- hsa-miR-93-5p
- hsa-miR-484
- hsa-miR-99a-5p
- hsa-miR-335-5p
- hsa-miR-615-3p
- hsa-miR-10b-5p
- hsa-miR-491-5p
- hsa-miR-222-3p
- hsa-miR-505-3p
- hsa-miR-103a-3p
- hsa-miR-661
- hsa-miR-340-5p
- hsa-miR-652-3p
- hsa-miR-548a-3p
- hsa-miR-30e-3p
- hsa-miR-559
- hsa-miR-744-5p
- hsa-miR-32-5p
- hsa-miR-96-5p
- hsa-miR-197-3p
- hsa-miR-10a-5p
- hsa-miR-149-5p
- hsa-miR-18a-3p
- hsa-let-7c-5p
- hsa-miR-216b-5p
- hsa-miR-449b-5p
- hsa-miR-124-3p
- hsa-miR-145-5p
